# abnormal lateral semicircular canal morphology

Organism: Mus musculus
Source: Mouse Genome Informatics, Mammalian Phenotype annotations of single-gene genotypes

any structural anomaly of the lateral long bony tube of the labyrinth that is involved in the sense of balance

Genes whose perturbation gives this phenotype (16):
- Bmp4 (bone morphogenetic protein 4): Bmp4<tm1Blh>/Bmp4<+> PMID:20233579
- Chd7 (chromodomain helicase DNA binding protein 7): Chd7<Todo>/Chd7<+> PMID:11919684; Chd7<Mt>/Chd7<+> PMID:11919684; Chd7<Lda>/Chd7<+> PMID:11919684; 8 more
- Eya1 (EYA transcriptional coactivator and phosphatase 1): Eya1<tm1Rilm>/Eya1<tm1Rilm> PMID:16916509
- Hmx3 (H6 homeobox 3): Hmx3<tm1Tlu>/Hmx3<tm1Tlu> PMID:9435283; Hmx3<tm2Tlu>/Hmx3<tm2Tlu> PMID:9435283
- Igf1r (insulin-like growth factor I receptor): Igf1r<tm2.1Arge>/Igf1r<tm2.1Arge> PMID:22159122
- Lrig3 (leucine-rich repeats and immunoglobulin-like domains 3): Lrig3<Gt(LST016)Byg>/Lrig3<Gt(LST016)Byg> PMID:19004851; Lrig3<tm1.1Good>/Lrig3<tm1.1Good> PMID:19004851; Lrig3<tm1.1Good>/Lrig3<tm1.1Good> PMID:24086156
- nv (Nijmegen waltzer): nv/nv
- Pou3f4 (POU domain, class 3, transcription factor 4): Pou3f4<tm1Cren>/Y PMID:10407036
- Pv (pivoter): Pv/Pv<+>
- Rubie (RNA upstream of Bmp4 expressed in inner ear): Rubie<SWR-J>/Rubie<SWR-J> PMID:22253730
- Slc25a13 (solute carrier family 25 (mitochondrial carrier, adenine nucleotide translocator), member 13): Slc25a13<hspn>/Slc25a13<hspn> PMID:29301908
- Tbx1 (T-box 1): Tbx1<tm1Bld>/Tbx1<+> PMID:19855134
- Tbx10 (T-box 10): Tbx10<Dc>/Tbx10<+> PMID:5297683
- Whl (wheels): Whl/Whl PMID:11356033
- Wt (waltzer-type): Wt/Wt<+> PMID:13834122
- Zeb1 (zinc finger E-box binding homeobox 1): Zeb1<tm2Yhi>/Zeb1<tm2Yhi> PMID:21980308; Zeb1<Tw>/Zeb1<+> PMID:21980308; Zeb1<tm2Yhi>/Zeb1<Tw> PMID:21980308

Further genes annotated to more specific terms (11):
- Crsl
- Dlx5 (distal-less homeobox 5)
- Fgf10 (fibroblast growth factor 10)
- Fign (fidgetin)
- Foxi1 (forkhead box I1)
- Gbx2 (gastrulation brain homeobox 2)
- Gli3 (GLI-Kruppel family member GLI3)
- Ntn1 (netrin 1)
- Otx1 (orthodenticle homeobox 1)
- Shh (sonic hedgehog signaling molecule)
- Six1 (sine oculis-related homeobox 1)

Identifier: MP:0000037
Parent terms: is a abnormal semicircular canal morphology
Child terms with annotated genes: absent lateral semicircular canal (16); decreased lateral semicircular canal size (10); dilated lateral semicircular canal (1)
